hypotrichosis 5
Caenorhabditis elegans, Alliance of Genome Resources disease annotations

A hypotrichosis that has material basis in a mutation on chromosome 1p21.1-q21.3.

Identifier: DOID:0110702
Synonyms: EPS8L3-RELATED CONDITION; HYPT5; Marie Unna hereditary hypotrichosis 2; MUHH2
Parent terms: is a autosomal dominant disease; is a hypotrichosis
Evidence codes: IEA electronic annotation

Associated genes (1):
- eps-8 (SAM domain-containing protein;SH3 domain-containing protein): implicated via orthology, IEA based on EPS8L3 (Hsa)
